Pituitary
Homo sapiens, Harmonizome dataset BioGPS Human Cell Type and Tissue Gene Expression Profiles

A small oval endocrine organ that is attached to the infundibulum of the brain, consists of an epithelial anterior lobe joined by an intermediate part to a posterior lobe of nervous origin, and produces various internal secretions directly or indirectly impinging on most basic body functions. (BRENDA Tissue and Enzyme Source Ontology, BTO_0001073)

Set type: cell type or tissue
Association: gene-cell type or tissue associations by differential expression of gene across cell types and tissues
Measurement: gene expression by microarray

High expression (601):
FICD GAL NAALAD2 TBX19 GPR19 MYO15A AGO3 PRL GNRHR GHRHR GPC4 RNF25 FRS2 TBC1D8B SMIM8 CALY EFNA5 GH1 TSHB FSHB SIX6 SIX1 LHB SIX2 HTATSF1
ADM2 CGA TMEM39A EEF2KMT IGSF1 POMC CHGB POU1F1 EPCIP ARL1 COL22A1 C6orf15 ERLEC1 NNAT PCSK1N CHST8 FNDC3A DIRAS3 PSMC2 NSG1 IFT46 HACD3 EPM2AIP1 ARMCX2 SCFD1
TMEM260 MAGED1 TNPO1 JMJD4 ARCN1 FKBP2 CHD2 FANCL PEG10 TCTN1 ATP6V1G1 NUDT9 GLT8D1 AHI1 RAX TTC3 RFXAP CNPY2 PLD3 THRAP3 ESD DICER1 JAK3 GBX1 UQCRB
MYOD1 NPTX2 TCEAL5 EID1 PRAF2 POLR2C OCRL MAPK8 TRGV5 SCG2 DHX40 ZBTB20 CDRT4 GNAS IFT27 FOXL2 TMEM263 TP53BP1 TUSC3 DNASE1L2 BAIAP3 CSH1 SCGN CSH2 ARHGEF38
MAGEL2 EDN3 SIX3 GH2 CSHL1 C11orf71 HYMAI GSTCD GPR21 MED21 PON3 LDAH GOLGA2 ENPP1 SMARCA1 MORF4L2 STRAP ATP5F1E ZNF428 TAS2R1 CETN2 PSMD10 ANAPC13 SAG P4HTM
UBA5 CASD1 ATP6V1B1 COX7A2L C1GALT1C1 CIRBP COPB2 PEG3 INSM1 YIPF6 HMGN3 KTN1 MAGEF1 MEAF6 TAF7 NDN NME7 DNAJB9 LIMK1 CHGA EFNA3 UGGT2 COPS4 BMI1 TMX4
LZTFL1 SLC25A14 SCG5 ATP8A2 ZNF91 CCPG1 LONP2 CLOCK GLRA1 ELAPOR1 ZSCAN32 PITX3 GRAMD1C VWA5A PITX1 ECRG4 CNGA3 RPH3AL MTMR8 RXRG LHX3 OXT THBS4 MYBPC3 PGM3
MBTPS1 SLC16A2 SUCO IHH ASH1L NENF P2RY4 BPIFA1 CBY1 CDC50B PAGR1 CCDC181 P3H3 SDC2 TTI2 DZIP3 USP47 PUS3 COPZ1 MAP3K10 THNSL2 SLC13A2 YIPF5 NTS ZNF331
SEC22B FAM114A1 TENT5A XRCC1 ATOH1 ETV5 TCEAL2 SPINT2 POU5F1B PAFAH2 GIPR RHBDD2 ALOX12P2 BLTP1 DNAJC7 DRP2 PIGP ALDH1A1 ATXN10 ITGBL1 EIF2AK2 SSR4 AKAP9 HTR5A GBA1LP
MAGEH1 RAB36 FPGT IFT22 BARX1 SPART COL4A3 CRNKL1 PNMA8A PBXIP1 TCTN3 CREBL2 AMOT PCOLCE2 TTPAL CP RBMY2FP DIO2 DLK1 CELP MSX1 KLK8 EYA1 GABRB3 ASB7
TM7SF3 CFDP1 MYOZ3 CPEB1 DRC3 HOXC11 IFIT2 PSG4 CLDN9 NRP2 ZNF667 DENND2A CACNB2 PARK7 SYT17 BLCAP WDR19 SEC11C CHD8 CDC50A CA8 WRNIP1 HCN4 KLHDC10 CUTA
TUBGCP4 SLC46A3 CHMP2B PTCD2 RRAGD FGF4 AMPD3 NRL GRIK4 BEX5 GOSR1 ZNF12 RPS4X ANXA6 MAML3 BORCS6 ZNF446 ASXL2 GNAL FMO1 PTN OCIAD1 PPP5C MAP3K7 NAA35
BAZ2A SRPRB CACNA1D PCGF2 LDOC1 MMP11 WIF1 GABRG3 PAM CHST4 COPA NTAQ1 FAM222B OGFOD1 PHIP DRD2 CDH9 LMAN2L DENND1B SNHG14 JTB DNAJC12 SUPT6H ZSCAN9 PRKAR1A
FZD4 RIMBP2 ANKFY1 ALPK3 ZDHHC8BP SLC26A2 POPDC3 ATP7A GNB3 UPK1A KLHDC8A SSX5 NDNF ELMO3 CITED1 CERK NKX2-1 CCNJL SLC17A6 FAM169A SNX29 DHX58 SPEG TERF1 CADM1
CUL7 SLC22A5 GANAB EIF4B CYB561 IL36A SMARCA2 TRIM36 PCYOX1 GPC3 TFDP3 FKBP9 RARG USP13 TMEM186 KCNC4 KIFBP CNNM2 BICD1 TSPYL5 BCL7B C11orf58 BBS9 PARM1 TTC4
TSPAN13 TVP23B ZNF32 TCTA ABCA11P NR1D2 SAR1A CANX LINC03124 MDK UBOX5 SERINC3 TNRC6B BCL9 HSPA13 ZC3H14 REEP1 CHPF PDGFD PLS1 TNKS CA6 DVL3 METTL1 WDR6
TRA2A XPC ELP1 HSPA6 FAM110D ETV4 CEBPE NUCKS1 B3GNT4 HSP90AB1 ST13 NISCH ADAMTSL2 DNER EMC9 RADX PCSK1 CBR4 ZBED8 NEBL ME3 MIA POU3F1 MRFAP1 CLEC1A
RSPH1 ACTR10 POM121 TDO2 TMEM45A ALOX15B IL13RA2 PRUNE2 RBP4 PCDHGA3 TMEM130 PRSS50 DOC2B TLR5 RBP1 PAK3 PIGB MNAT1 SPCS3 MROH7 MBL1P OSCP1 PLK3 CRYM PDIA3
FAM163A AQP7 ZCCHC12 MRPL57 ABCF3 SLF2 CUL4B HSPA5 PCNP DCTN4 SH3BGRL TCEAL9 MS4A12 CEP15 GRIP2 EFCAB14 OVGP1 SLC47A1 PYY ZFHX4 RBM23 WRAP53 TMEM106B RPS28 CHD9
FKTN ARMCX6 CDX2 TENM1 CBFA2T2 ROBO1 OCLN SEC31A SKIC3 CPSF7 SCAPER ZNF10 RANBP2 ADAM28 SLC17A5 MPPED2 BHMT2 ATG13 ST6GALNAC5 YIPF2 PDE4D CDKL3 HRK TYR SNAPC2
MDFI ERH C12orf57 DDX1 WDR73 MRPL49 SLC30A9 KLF12 EPM2A SRSF6 IDO1 KRTAP5-9 SEC61G VPS54 SERPINA4 MAP4K2 SUOX IFT88 PLD2 CXXC4 MAPK8IP1 TIMP4 COCH RAB3B KLHL12
RNF128 TCEAL4 ASTE1 GSE1 FGF6 NUDT2 BAZ2B LTK FOXC1 FAM8A1 TRAPPC4 SNRNP27 HAL ZC2HC1A HAX1 PKIB KCNE5 TSPAN31 PLPP5 PAWR FAF2 TEX11 TMEM59 NEU3 NDUFS4
BEX1 PLAG1 ATP2C2 GSTA4 GCM1 SEC13 EXD2 C2CD3 DLG5 NUCB2 HCG4 ARL3 BBS4 KLHL9 NAP1L2 MTHFSD GNG10 BRF2 HSD17B12 GJA8 CFC1 DCTN6 TRIM15 RDH5 TXNDC15
DCTN3 H1-6 AIM2 DDX25 TSNAXIP1 SOCS2 PFKFB2 ABAT GOLGB1 PITX2 TSPAN6 FKBP10 PRSS22 CPED1 ZFAND1 KIF5B JAKMIP2 ZNF93 ATF7 TPSD1 ASCC3 CLGN CHAT GIGYF2 LOC100131532
FRZB

Low expression (78):
CPTP, FAM32A, RFTN1, PA2G4, MCRS1, DDRGK1, GALNT2, NOC4L, MUS81, BTN2A2, PTMA, PGGHG, TMEM134, CLPX, COQ2, RAF1, UBL4A, C1orf174, VSIR, QKI, UBE2G1, PPP1R18, COMMD7, LDHA, SLC3A2,
STRN4, PHF23, APBA3, SLC66A2, COQ8A, CAPN15, VPS4A, MRPL37, COXFA4, POLR2E, NMRAL1, ATP23, ECSIT, FDPS, C18ORF21, MMD, WDR18, UBAC1, AKT1, FUT8, SSNA1, CHAMP1, GLYATL2, UBE2R2, PTDSS1,
XYLT1, STAU1, EHBP1L1, POLE4, AUP1, AGFG1, ZBTB18, SEMA4B, ATG2A, JOSD2, SLC35A4, DARS1, GAK, MID1IP1, RELCH, CCDC88C, AP3M1, NEK6, FHIP1B, HDHD5, SPAG11A, MPEG1, CMTM7, FLYWCH1, CCND3,
RSU1, TBCE, VPS25
